ARMCX3
Homo sapiens, miEAA, NPInter mature

microRNAs (31):
- hsa-miR-589-3p
- hsa-miR-875-3p
- hsa-miR-195-3p
- hsa-miR-374b-3p
- hsa-miR-450b-3p
- hsa-miR-378a-5p
- hsa-miR-1915-3p
- hsa-miR-455-3p
- hsa-miR-1253
- hsa-miR-16-2-3p
- hsa-miR-378h
- hsa-miR-1248
- hsa-miR-378f
- hsa-miR-4275
- hsa-miR-502-3p
- hsa-miR-556-3p
- hsa-miR-422a
- hsa-miR-378i
- hsa-miR-378e
- hsa-miR-378c
- hsa-miR-205-3p
- hsa-miR-3128
- hsa-miR-892a
- hsa-miR-543
- hsa-miR-374a-3p
- hsa-miR-889-3p
- hsa-miR-448
- hsa-miR-378d
- hsa-miR-155-3p
- hsa-miR-1227-3p
- hsa-miR-412-3p
